Organism: Mus musculus
Source: Alliance of Genome Resources disease annotations
Evidence codes: IEA electronic annotation

Associated genes (1):
- Cep104 (centrosomal protein 104): implicated via orthology, IEA based on CEP104 (Hsa)

Disease: Joubert syndrome 25
A Joubert syndrome characterized by delayed psychomotor development, oculomotor apraxia, and molar tooth sign on brain MRI that has material basis in homozygous or compound heterozygous mutation in the CEP104 gene on chromosome 1p36.
Identifier: DOID:0110994
Synonyms: JBTS25
Parent terms: is a Joubert syndrome
